Gene list: GOBP_CELL_REDOX_HOMEOSTASIS
Species: Homo sapiens
Database: MSigDB 2026.2.Hs, GO biological process
Description: cell redox homeostasis
Exact source: GO:0045454

Members (42):
- NXNL1 (nucleoredoxin like 1)
- SELENOT (selenoprotein T)
- CHD6 (chromodomain helicase DNA binding protein 6)
- SEPHS1 (selenophosphate synthetase 1)
- SLC2A10 (solute carrier family 2 member 10)
- ERO1A (endoplasmic reticulum oxidoreductase 1 alpha)
- HVCN1 (hydrogen voltage gated channel 1)
- NOS2 (nitric oxide synthase 2)
- DDIT3 (DNA damage inducible transcript 3)
- NOS1 (nitric oxide synthase 1)
- NOS3 (nitric oxide synthase 3)
- TXNRD3 (thioredoxin reductase 3)
- GSR (glutathione-disulfide reductase)
- EGLN2 (egl-9 family hypoxia inducible factor 2)
- GLRX3 (glutaredoxin 3)
- GCLC (glutamate-cysteine ligase catalytic subunit)
- PRDX3 (peroxiredoxin 3)
- GLRX5 (glutaredoxin 5)
- PRDX1 (peroxiredoxin 1)
- TXNRD1 (thioredoxin reductase 1)
- NFE2L1 (NFE2 like bZIP transcription factor 1)
- GLRX2 (glutaredoxin 2)
- BOLA2B (bolA family member 2B)
- TXNRD2 (thioredoxin reductase 2)
- ERP44 (endoplasmic reticulum protein 44)
- GPX1 (glutathione peroxidase 1)
- TXN (thioredoxin)
- BOLA2 (bolA family member 2)
- NFE2L2 (NFE2 like bZIP transcription factor 2)
- KRIT1 (KRIT1 ankyrin repeat containing)
- SLC11A1 (solute carrier family 11 member 1)
- NQO1 (NAD(P)H quinone dehydrogenase 1)
- TXN2 (thioredoxin 2)
- BOLA1 (bolA family member 1)
- PRDX2 (peroxiredoxin 2)
- SELENOS (selenoprotein S)
- GIT1 (GIT ArfGAP 1)
- PRDX4 (peroxiredoxin 4)
- BOLA3 (bolA family member 3)
- PRDX5 (peroxiredoxin 5)
- TXNDC2 (thioredoxin domain containing 2)
- PRDX6 (peroxiredoxin 6)
